Organism: Rattus norvegicus
Source: Gene Ontology annotations
Aspect: biological process
Evidence codes: IDA direct assay; IEA electronic annotation; IEP expression pattern

Genes annotated directly (12):
- Alad (aminolevulinate dehydratase): involved in, IEP PMID:826600
- Alas1 (5'-aminolevulinate synthase 1): involved in, IEP PMID:6688350; IEP PMID:818637; IEA
- Alas2 (5'-aminolevulinate synthase 2): involved in, IEP PMID:2781150; IEA
- Atf1 (activating transcription factor 1): involved in, IEP PMID:10559391
- Casp3 (caspase 3): involved in, IEP PMID:18598848
- Casp8 (caspase 8): involved in, IEP PMID:18598848
- Casp9 (caspase 9): involved in, IEP PMID:18598848
- D2hgdh (D-2-hydroxyglutarate dehydrogenase): involved in, IDA PMID:15070399
- Ep300 (EP300 lysine acetyltransferase): involved in, IEP PMID:18586071
- Gcat (glycine C-acetyltransferase): involved in, IEA
- Hif1a (hypoxia inducible factor 1 subunit alpha): involved in, IEP PMID:19384568
- Hmbs (hydroxymethylbilane synthase): involved in, IEP PMID:6688350

Further genes annotated to more specific terms (5):
Atp7a, Bnip3, Fas, Serpinf1, Tigar

GO term: response to cobalt ion
Any process that results in a change in state or activity of a cell or an organism (in terms of movement, secretion, enzyme production, gene expression, etc.) as a result of a cobalt ion (Co2+) stimulus.
Identifier: GO:0032025
Parent terms: is a response to metal ion
Child terms with annotated genes: cellular response to cobalt ion (6)
